Organism: Mus musculus
Source: Gene Ontology annotations
Aspect: biological process
Evidence codes: IBA biological aspect of ancestor; IEA electronic annotation; ISO sequence orthology; ISS sequence or structural similarity

Genes annotated directly (6):
- Pycard (PYD and CARD domain containing): involved in, IEA; ISO
- Ptpmt1 (protein tyrosine phosphatase, mitochondrial 1): involved in, IEA; ISO
- Styxl1 (serine/threonine/tyrosine interacting-like 1): involved in, ISO
- Trp53 (transformation related protein 53): involved in, IEA
- Dapk2 (death-associated protein kinase 2): involved in, IEA; ISO; ISS PMID:10376525
- Cyld (CYLD lysine 63 deubiquitinase): involved in, IBA; ISO

Further genes annotated to more specific terms (192):
Ackr3, Adcy10, Akt1, Ankrd2, App, Armc10, Atad5, Atf4, Bad, Bag5, Bax, Bbc3, Bcap31, Bcl2, Bcl2l1, Bcl2l10, Bcl2l11, Bcl2l12, Bclaf1, Bdkrb2, Becn1, Bid, Bok, Bub1, Ca3,
Cav1, Ccar2, Cd44, Cd74, Cdkn2d, Cep63, Clu, Cpe, Creb3, Creb3l1, Ctnnb1, Cxcl12, Cyct, Ddias, Ddit3, Ddx3x, Dnaja1, Ei24, Eif2ak3, Ell3, Eno1, Epo, Erp29, Fbh1, Fbxo7,
Fbxw7, Fcgr2b, Fgf2, Fignl1, Fis1, Flcn, Fyn, Fzd1, G2e3, Gata4, Gm5849, Gpx1, Grina, Gsdme, Hdac1, Hdac2, Hells, Herpud1, Hif1a, Hnrnpk, Hspa1a, Hspb1, Hsph1, Hyou1, Ikbkg,
Il10, Il19, Il20ra, Ivns1abp, Kdm1a, Kdm6a, Knl1, Lck, Lrrk2, Map2k1, Mapk7, Mapk8ip1, Marchf7, Mcl1, Mdm2, Mdm4, Mif, Mmp2, Mmp9, Msx1, Mtch2, Muc1, Myc, Nacc2, Nck1,
Nck2, Nfe2l2, Nherf1, Nkx3-1, Nme5, Noc2l, Nol3, Nono, Nox1, Nupr1, Opa1, P4hb, Park7, Parl, Parp1, Pawr, Pdcd5, Pdx1, Pias4, Pik3cb, Pink1, Plagl2, Plaur, Plscr1, Pmaip1,
Ppef1, Ppia, Ppif, Prkn, Prkra, Prnp, Prodh, Ptgs2, Ptpn1, Ptpn2, Pttg1ip, Pycr1, Rack1, Rad9a, Ripk3, Rnf183, Rpl26, Rps3, Rps7, Rrm2b, Rrn3, Rtkn2, S100a8, S100a9, Selenos,
Septin4, Serinc3, Sfpq, Sh3glb1, Siah1a, Siah1b, Sirt1, Skil, Snai1, Snai2, Sod1, Sod2, Spop, Src, Stat3, Steap3, Syvn1, Taf6, Tifab, Tmbim6, Tmem161a, Tpt1, Trap1, Trem2, Triap1,
Trim32, Trp53bp1, Trp73, Txndc12, Ubb, Ubqln1, Uri1, Usp15, Usp47, Vdac2, Vnn1, Wfs1, Wnt1, Xbp1, Ybx3, Zfas1, Zfp385a

GO term: regulation of intrinsic apoptotic signaling pathway
Any process that modulates the frequency, rate or extent of intrinsic apoptotic signaling pathway.
Identifier: GO:2001242
Synonyms: regulation of intrinsic apoptotic pathway; regulation of intrinsic apoptotic signalling pathway; regulation of mitochondrial-mediated apoptotic pathway
Parent terms: is a regulation of intracellular signal transduction; is a regulation of apoptotic signaling pathway
Regulates: regulates intrinsic apoptotic signaling pathway
Child terms with annotated genes: regulation of oxidative stress-induced intrinsic apoptotic signaling pathway (45); regulation of intrinsic apoptotic signaling pathway in response to osmotic stress (7); regulation of intrinsic apoptotic signaling pathway in response to DNA damage (39); regulation of endoplasmic reticulum stress-induced intrinsic apoptotic signaling pathway (33); regulation of intrinsic apoptotic signaling pathway by p53 class mediator (38); regulation of hypoxia-induced intrinsic apoptotic signaling pathway (9); regulation of nitrosative stress-induced intrinsic apoptotic signaling pathway (2); negative regulation of intrinsic apoptotic signaling pathway (111); positive regulation of intrinsic apoptotic signaling pathway (75)
